GO term: rRNA transcription
Species: Mus musculus
Database: Gene Ontology annotations
Description: The synthesis of ribosomal RNA (rRNA), any RNA that forms part of the ribosomal structure, from a DNA template.
Identifier: GO:0009303
Parent terms: is a DNA-templated transcription; is a rRNA metabolic process
Child terms with annotated genes: nucleolar large rRNA transcription by RNA polymerase I (4); 5S class rRNA transcription by RNA polymerase III (3)
Aspect: biological process
Evidence codes: IDA direct assay; IEA electronic annotation; IGI genetic interaction; IMP mutant phenotype; ISO sequence orthology; ISS sequence or structural similarity

Genes annotated directly (13):
- Mars1 (methionine-tRNA synthetase 1): acts upstream of or within, ISO | involved in, IEA; ISO
- Polr1b (polymerase (RNA) I polypeptide B): acts upstream of or within, IMP (occurs in compacted morula) PMID:18023416 | involved in, ISO; IEA
- Cavin1 (caveolae associated 1): involved in, IMP PMID:27528195
- Sirt7 (sirtuin 7): involved in, ISS; IEA; ISO
- Bpifb4 (BPI fold containing family B, member 4): acts upstream of or within, ISS PMID:36635236
- Npm3 (nucleoplasmin 3): acts upstream of or within, IDA PMID:15596447
- Polr1g (RNA polymerase I subunit G): acts upstream of or within, IDA PMID:15226435 | involved in, IEA
- Ang (angiogenin, ribonuclease, RNase A family, 5): involved in, IMP PMID:27518564; IDA PMID:33758201; ISS; ISO
- Trp53 (transformation related protein 53): acts upstream of or within, IGI with Cdkn2a PMID:18809582
- Polr3b (polymerase (RNA) III (DNA directed) polypeptide B): involved in, IEA
- Top1 (topoisomerase (DNA) I): involved in, ISO; IEA
- Cdkn2a (cyclin dependent kinase inhibitor 2A): acts upstream of or within, IGI with Trp53 PMID:18809582
- Spin1 (spindlin 1): involved in, ISS; IEA; ISO

Genes annotated directly: involved in, ISO (7):
- Npm1 (nucleophosmin 1)
- Ang6 (angiogenin, ribonuclease A family, member 6)
- Polr1a (polymerase (RNA) I polypeptide A)
- Ang4 (angiogenin, ribonuclease A family, member 4)
- Ang5 (angiogenin, ribonuclease A family, member 5)
- Ang2 (angiogenin, ribonuclease A family, member 2)
- Ang3 (angiogenin, ribonuclease A family, member 3)

Further genes annotated to more specific terms (6):
- Gtf3c1 (general transcription factor III C 1)
- Gtf3c2 (general transcription factor IIIC, polypeptide 2, beta)
- Gtf3c5 (general transcription factor IIIC, polypeptide 5)
- Polr1e (polymerase (RNA) I polypeptide E)
- Taf1b (TATA-box binding protein associated factor, RNA polymerase I, B)
- Tcof1 (treacle ribosome biogenesis factor 1)
